SEC23A
Homo sapiens, miEAA, NPInter mature

microRNAs (86):
hsa-miR-606 hsa-miR-610 hsa-miR-3129-5p hsa-miR-124-3p hsa-miR-320d hsa-miR-21-3p hsa-miR-488-3p hsa-miR-548e-3p hsa-miR-199b-5p hsa-miR-590-3p hsa-miR-224-5p hsa-miR-29b-2-5p hsa-miR-335-3p hsa-miR-3065-3p hsa-miR-548d-3p hsa-miR-30e-3p hsa-miR-885-3p hsa-miR-466 hsa-miR-30d-3p hsa-miR-5688 hsa-miR-379-3p hsa-miR-4429 hsa-miR-371a-3p hsa-miR-30b-3p hsa-miR-16-2-3p
hsa-miR-4676-3p hsa-miR-556-3p hsa-miR-891b hsa-miR-429 hsa-miR-548g-3p hsa-miR-208b-3p hsa-miR-548x-3p hsa-miR-655-3p hsa-miR-129-2-3p hsa-miR-142-3p hsa-miR-518a-3p hsa-miR-195-3p hsa-miR-532-3p hsa-miR-29a-5p hsa-miR-892c-3p hsa-miR-3190-5p hsa-miR-200b-5p hsa-miR-544a hsa-miR-200c-3p hsa-miR-148b-3p hsa-miR-299-3p hsa-miR-527 hsa-miR-320b hsa-miR-1301-3p hsa-miR-30a-3p
hsa-miR-96-3p hsa-miR-2113 hsa-miR-340-3p hsa-miR-330-3p hsa-miR-551b-3p hsa-miR-548c-3p hsa-miR-409-5p hsa-miR-3145-3p hsa-miR-200a-5p hsa-miR-493-5p hsa-miR-607 hsa-miR-433-3p hsa-miR-9-3p hsa-miR-186-3p hsa-miR-208a-3p hsa-miR-875-3p hsa-miR-6835-3p hsa-miR-30c-1-3p hsa-miR-374c-5p hsa-miR-3163 hsa-miR-548a-3p hsa-miR-155-3p hsa-miR-320c hsa-miR-452-3p hsa-miR-369-3p
hsa-miR-495-3p hsa-miR-876-5p hsa-miR-141-3p hsa-miR-199a-5p hsa-miR-2116-3p hsa-miR-548f-3p hsa-miR-410-3p hsa-miR-1206 hsa-miR-139-3p hsa-miR-136-3p hsa-miR-181c-3p
